Disease: NEURODEVELOPMENTAL DISORDER WITH GAIT DISTURBANCE, DYSMORPHIC FACIES, AND BEHAVIORAL ABNORMALITIES, X-LINKED
Species: Homo sapiens
Database: Rat Genome Database disease ontology annotations
Description: This disease is an X-linked dominant disorder characterized by global developmental delay with hypotonia, motor delay, impaired intellectual development, and speech and language delay. Affected individuals also have dysmorphic facial features, gastrointestinal issues, and ocular anomalies.
Identifier: DOID:9008698
Synonyms: Hijazi-Reis syndrome; HIJRS; NEDGFAX; X-linked neurodevelopmental disorder with gait disturbance, dysmorphic facies, and behavioral abnormalities
Parent terms: is a Facies; is a Neurodevelopmental Disorders; is a Neurologic Gait Disorders
Evidence codes: IAGP association of genotype and phenotype

Genes annotated directly (1):
- TCEAL1 (transcription elongation factor A like 1): IAGP from OMIM; IAGP from ClinVar PMID:25741868
